Organism: Xenopus laevis
Source: Gene Ontology annotations
Aspect: biological process
Evidence codes: IEA electronic annotation

Genes annotated directly: acts upstream of or within, IEA (4):
sulf1.L, sulf1.S, sulf2.L, sulf2.S

GO term: negative regulation of fibroblast growth factor receptor signaling pathway
Any process that stops, prevents, or reduces the frequency, rate or extent of fibroblast growth factor receptor signaling pathway activity.
Identifier: GO:0040037
Synonyms: down regulation of fibroblast growth factor receptor signaling pathway; down-regulation of fibroblast growth factor receptor signaling pathway; downregulation of fibroblast growth factor receptor signaling pathway; negative regulation of FGF receptor signaling pathway; negative regulation of FGF receptor signalling pathway; negative regulation of FGFR signaling pathway
Parent terms: is a negative regulation of signal transduction; is a regulation of fibroblast growth factor receptor signaling pathway; is a negative regulation of cellular response to growth factor stimulus
Regulates: negatively regulates fibroblast growth factor receptor signaling pathway
